Transcription factor: ZNF280B (zinc finger protein 280B)
Species: Homo sapiens
Database: ChEA3 tissue library, liver
Content: genes co-expressed with the factor in samples of this tissue

Co-expressed genes (300):
DPP6 MYO3B RP5-928E24.4 CDKL1 SERAC1 IL5RA EYA1 RP11-113I24.1 GABBR2 SYT14 CD3G RP11-154D6.2 BCDIN3D DCLRE1C RP11-93O17.2 CTD-2062F14.2 RAD52 PCNX2 GDPGP1 PCDHB1 CACNA1A RNASEH2B ZNF284 MTHFD2P1 ZNF66
CELF5 ZNF688 TOX4 RP11-43P5.1 ADRB1 RPGRIP1 SENP2 PPM1N LMO3 HMGN1P14 KIAA1210 MYOG FAM110D CSF2RA RP5-994D16.11 ZNF333 PPIL6 GPR85 CNKSR2 CCR4 TRIM72 CPEB1 RP11-350G24.2 ZNF285 UBTFL9
DCUN1D3 LLNLF-187D8.1 DNAJB5P1 GCM1 SLC60A2P1 GRIA4 SHOX LYPD4 BROX RP11-354K4.1 CRB1 RP11-358L22.2 SCRG1 RP11-112L18.1 SIX3 EFR3B ZNF268 TNFSF13B LRRC37A GPATCH2 RSRC1 RP11-820K3.2 FAM76A CNR2 RPS2P45
GBP1P1 AC003002.6 MSX1 ELAVL3 RPS3AP46 NEK8 ZNF70 HTATSF1P1 CBLIF SLC26A4 SLU7 OR7E55P PARD6B BLTP3A ALG14 GJD2 ZNF320 KLLN TRIML2 EMX2 SPATA17 OR7E148P RNASEH1 RPL7AP64 SLITRK2
CDC42SE1 MAGED4 ARHGAP44 UBTFL11 TNIP3 CHST5 KAT7 TIMM50 SFI1 KXD1 TIAL1 TNFRSF13C PLCE1 KHDC1 SNHG33 USF1 TRO RPL3 ZNF100 RP11-435I10.5 SLITRK4 CYCSP35 MAB21L1 RPL23A RAB12
CFAP157 PDGFA FGF8 FAM110B CH17-125A10.1 C10orf67 SLC25A48 RP11-540D14.8 NTNG1 WNT3 KB-1592A4.16 PLAG1 SUZ12P1 RBFOX3 ZRSR2 ZDHHC15 FBXL17 SCUBE1 RP11-503N18.5 ZSCAN23 AC091493.1 KCNMB1 STAG2 PIGX TBR1
KCNA4 CCNDBP1 RPL34P18 RP11-420K10.1 NOP56 ADNP DR1 PGBD4 TPTE2P2 RP11-701H24.9 RP11-451G4.2 NABP1 RHD NOP58 PAFAH1B2 RP11-552E4.3 NXPE1 FABP2 CYP2T3P RP4-569D19.5 USP27X RAD51C SPMIP8 GRM3 FKBP9P1
CHRNA6 ZNF414 KCNJ3 CEP83 RBM14-RBM4 GDAP2 SENP5 RIPPLY3 ZNF280A FGF18 CD47 SBNO1 ZNF527 ME2 KCNJ13 ZNF738 ANKRD13D XKR6 AC083899.1 HINT3 DLX6 AC073055.2 PHB2 KLHL30 ZNF26
MIR9-1HG DPPA4 TDRD12 CDC5L SRGAP2B C16orf54 RP11-537I16.2 SMARCC2 OTUD3 SLC30A7 RPS6KA6 BCL10 ZNF652 CSKMT AC009506.2 RP11-473P24.2 CEP152 MALRD1 IL1RAPL1 AC069368.3 DDX43P1 RP11-185O21.1 RP11-451O18.1 RP11-344N17.6 RP5-1106H14.1
AC104297.1 RBMXL3 LNP1 RP11-346J10.3 CTD-2299E8.1 ERHP1 FAF2P1 ZDHHC2 ERCC4 MRPS23 CTD-2033A16.2 CPA2 KB-1247B1.1 RP11-584P21.4 ATP8A2 HAUS5 ZNF578 RP11-708H21.1 SUMO2P6 RP11-480O10.2 ATP5PBP7 IFT57 C19orf44 ZNF778 RP11-308D16.1
RP5-1121H13.1 PAN3 NMD3 KRTAP5-4 ZSWIM1 ASZ1 MTCYBP15 MAPK6P4 BTBD9 MIMS1 RP3-468K18.5 RP11-54I5.1 CTC1 ADCY9 LSM6 RP5-862P8.3 AC008686.1 H4C8 DKC1 BAG4 DNASE1 PSG2 CDKAL1 DAAM1 AC004386.4
SAG TRPM6 KB-1980E6.2 AFG3L2P1 KB-1183D5.16 COL11A2P1 MRPL57P7 SNHG32 PPP3CA DUSP15 IGFL2 RP11-262M14.2 RANBP1 NPM1P46 RP11-111M22.2 WDR36 OR5P2 RP11-179A10.2 ABC7-42418200C9.1 JAM3 RBM22P2 RBMX RP3-425C14.7 C9orf78 TAF1D
